# COL9A2

Organism: Homo sapiens
Source: miEAA, miRTarBase mature

microRNAs (62):
hsa-miR-1262, hsa-miR-129-5p, hsa-miR-148a-5p, hsa-miR-148b-5p, hsa-miR-150-5p, hsa-miR-186-3p, hsa-miR-193b-5p, hsa-miR-204-3p, hsa-miR-2113, hsa-miR-212-5p, hsa-miR-3145-5p, hsa-miR-3170, hsa-miR-3192-5p, hsa-miR-323b-3p, hsa-miR-335-5p, hsa-miR-3611, hsa-miR-3664-5p, hsa-miR-3672, hsa-miR-3680-3p, hsa-miR-411-5p, hsa-miR-4252, hsa-miR-4314, hsa-miR-4494, hsa-miR-450b-5p, hsa-miR-4522,
hsa-miR-4646-5p, hsa-miR-4701-3p, hsa-miR-4711-5p, hsa-miR-4757-5p, hsa-miR-4786-3p, hsa-miR-4793-3p, hsa-miR-4794, hsa-miR-4797-5p, hsa-miR-490-3p, hsa-miR-499b-5p, hsa-miR-5010-3p, hsa-miR-507, hsa-miR-542-3p, hsa-miR-557, hsa-miR-5586-3p, hsa-miR-6069, hsa-miR-619-5p, hsa-miR-6506-5p, hsa-miR-6510-3p, hsa-miR-664a-5p, hsa-miR-6736-5p, hsa-miR-6742-3p, hsa-miR-6744-3p, hsa-miR-6776-5p, hsa-miR-6778-3p,
hsa-miR-6832-5p, hsa-miR-6855-5p, hsa-miR-6864-3p, hsa-miR-6874-3p, hsa-miR-6878-3p, hsa-miR-6890-5p, hsa-miR-7112-3p, hsa-miR-759, hsa-miR-7703, hsa-miR-7843-3p, hsa-miR-7851-3p, hsa-miR-873-3p
